Organism: Homo sapiens
Source: Probes & Drugs

Targets (6):
- NPSR1 (neuropeptide S receptor 1): biochemical pActivity 4.9
- HSD17B10 (hydroxysteroid 17-beta dehydrogenase 10): biochemical pActivity 4.5
- NR5A1 (nuclear receptor subfamily 5 group A member 1): biochemical pActivity 6.58
- KDM4E (lysine demethylase 4E): biochemical pActivity 4.6
- MAPT (microtubule associated protein tau): biochemical pActivity 4.45
- PTPN7 (protein tyrosine phosphatase non-receptor type 7): biochemical pActivity 4.94

Compound: SID7970631
